# GOBP_POSTSYNAPSE_ORGANIZATION

Organism: Homo sapiens
Source: MSigDB 2026.2.Hs, GO biological process

postsynapse organization

Members (243):
LAMB1, ITSN1, PICK1, MARK1, RAC1, ABHD17C, CARMIL3, C1QL2, NLGN2, CAMK2B, EEF2K, WASF2, EZR, NLGN3, CHRNB1, ABHD17B, NAE1, NECTIN3, RPS6KA5, ARHGAP33, LILRB2, C1QL3, DLG3, EPHB2, SHISA6,
POTEE, POTEI, CPEB3, PRNP, MUSK, ACTG1, DLG5, LRFN4, CDC42, POTEF, PTPN1, NRXN1, CRMP1, ABI3, GHRL, ENAH, NLGN1, CTNND2, SYNDIG1, ACTL8, PLPPR4, CDK5, DOCK1, SENP1, MAPRE3,
DOCK10, GRM5, CSMD2, GAP43, GIT1, CDH2, CAPRIN2, EPHB1, STK38, NUMBL, ZDHHC8, SLC30A1, LRP8, PTEN, TANC2, SHANK3, DBN1, DHX36, UBE3B, DISC1, MAP1B, PUM2, RHOG, CAPRIN1, DACT1,
IGF1R, ZNF365, PTPRD, NEFL, CDK5R1, FNTA, LGI1, OPHN1, CBLN1, PRICKLE1, GPHN, ZDHHC15, CNKSR2, CASKIN1, ARMCX5-GPRASP2, PPFIA2, WASL, GRID1, SYNGAP1, S1PR2, SHISA7, ARHGAP39, PRICKLE2, HIP1R, EPHA7,
STAU2, SEMA4C, TMEM108, PAFAH1B1, IL1RAP, EFNA1, MIR30B, LRFN1, PAK3, ARC, INSR, ARHGEF15, NOS1AP, BAIAP2, PDLIM5, CDKL5, LZTS1, LRFN2, UBE2M, LAMA5, DIP2A, MESD, RAC3, SRCIN1, CYFIP2,
NEURL1, ARHGAP44, GRIN3A, RTN4, GNA13, CHRNA7, MYO9A, LGMN, VPS35, NGEF, NRP1, ARHGEF9, ABHD17A, ASIC1, NPTX1, CRK, NEDD8, LATS1, SPTBN2, CFL1, EPHB3, ADAM22, ACTB, KIF1A, CRKL,
POTEJ, APP, PPP1R9B, FAM107A, ARF1, GHSR, SIPA1L1, LRRTM2, RTN4R, NEDD9, INSYN1, FCGR2B, POTEKP, ARF6, IQSEC2, ZDHHC12, IL1RAPL1, LZTS3, GRIN2B, PSEN1, LRRC4, ITGB3, DTNBP1, ASIC2, DLG1,
ABI2, HTR4, PTPRS, ZDHHC2, ACTN2, CADM1, SSH1, FZD9, NRXN3, TRIM47, HOMER1, TANC1, SMAD3, FYN, EPHA4, MYH10, DVL1, SHANK1, SH3GL2, GRID2, LAMC1, TREM2, ITGA3, AKT1, DOCK4,
LRRK2, WNT5A, ARHGAP32, CRIPT, LHFPL4, NTNG2, NRXN2, ZMYND8, SEMA3F, FARP1, DBNL, DLG4, NRP2, LAMA1, PPFIA1, DNAJA3, INA, ACTBL2, ACTN1, ZNF804A, LRP4, APOE, DLG2, CUX2, RELN,
LARGE1, INS, ADAM10, SIGMAR1, GPRASP3, WNT7A, ARHGAP22, NEFH, DAG1, SLC12A5, ARF4, ABL1, NCKIPSD, MTMR2, PTK2B, CNTNAP1, LRRC4B, RAPSN

Exact source: GO:0099173
